# Ier3

Organism: Mus musculus
Source: miEAA, NPInter mature

microRNAs (7):
- mmu-miR-511-5p
- mmu-miR-455-3p
- mmu-miR-142a-3p
- mmu-miR-1933-3p
- mmu-miR-470-3p
- mmu-miR-679-5p
- mmu-miR-450b-3p
